Organism: Homo sapiens
Source: Rat Genome Database disease ontology annotations
Evidence codes: EXP inferred from experiment; IAGP association of genotype and phenotype

Genes annotated directly (1):
- DIAPH1 (diaphanous related formin 1): EXP from CTD; IAGP from ClinVar; IAGP from OMIM; 7 more

Disease: autosomal dominant nonsyndromic deafness 1
An autosomal dominant nonsyndromic deafness that is characterized by low frequency progressive hearing loss and has material basis in mutation in the DIAPH1 gene on chromosome 5q31.
Identifier: DOID:0110541
Synonyms: autosomal dominant deafness 1; autosomal dominant deafness 1, with or without thrombocytopenia; AUTOSOMAL DOMINANT NONSYNDROMIC HEARING LOSS 1; DFNA1; hereditary low frequency hearing loss 1; Konigsmark syndrome
Parent terms: is a autosomal dominant nonsyndromic deafness
